Organism: Saccharomyces cerevisiae S288C
Source: Gene Ontology annotations
Aspect: molecular function
Evidence codes: IBA biological aspect of ancestor; IDA direct assay; IEA electronic annotation; IMP mutant phenotype

Genes annotated directly (5):
- BRX1 (ribosome biogenesis protein BRX1): enables, IDA PMID:11864606
- NAB2 (mRNA-binding protein NAB2): enables, IDA PMID:26220998
- NOP53 (Nop53p): enables, IBA
- RPF2 (rRNA-binding ribosome biosynthesis protein RPF2): enables, IDA PMID:11864606; IDA PMID:25855814; IMP PMID:25855814
- RPL5 (60S ribosomal protein uL18 RPL5): enables, IDA PMID:8764831; IEA

GO term: 5S rRNA binding
Binding to a 5S ribosomal RNA, the smallest RNA constituent of a ribosome.
Identifier: GO:0008097
Parent terms: is a rRNA binding
